GLI4 (GLI family zinc finger 4)
Homo sapiens, ChEA3 tissue library, pancreas

Content: genes co-expressed with the factor in samples of this tissue

Co-expressed genes (300):
MROH1, PPP1R16A, DHX34, ADCK5, PNKP, KIFC2, CPSF1, ZFTRAF1, UBALD1, KMT2B, RHPN1, FBXL6, LIME1, ENGASE, ZNF276, VPS9D1, CDK10, CENPT, CAPN10, DGAT1, SPPL2B, ZNF707, TRMT1, D2HGDH, RHOT2,
HDAC10, SLC26A6, SPDYE10, TEPSIN, IDUA, ANKS3, CLASRP, IRF3, RABEP2, DDX51, LRRC14, LCAT, SLC12A9, PROSER3, NEK8, TMEM259, FBXL8, WDR90, ANKRD11, TAF1C, HGS, ZMIZ2, AC093838.4, CCDC142, TSNARE1,
DENND6B, TBC1D17, MZF1, SH2B1, ELMO3, RAB40C, CAPN15, RHBDF2, RRN3P3, ANKMY1, RDH13, WASH7P, SPDYE3, KAT2A, NRBP2, MIGA2, AGAP5, C1orf159, TSC2, FASTK, ANAPC2, SULT1A3, TRABD, MAPK8IP3, INTS11,
KMT5C, RABL6, WASH6P, ARRDC1, ARHGEF1, MRI1, WASH2P, CC2D1A, E4F1, TRPM4, CCDC57, PHYKPL, DTX2P1, FHOD1, AGAP4, UCKL1, FCSK, BRAT1, ATG4B, SHARPIN, GSDMD, ZNF517, PILRB, DCAF15, DUS1L,
MYL5, PIDD1, SLC8B1, PPP1R12C, SIRT7, RTEL1-TNFRSF6B, DGKQ, FAM156B, LLGL2, FAAP100, TAFAZZIN, SH3GL1P3, ARFGAP1, NFATC2IP, SLC27A1, CNKSR1, ZNF444, TONSL, AGAP6, PHKG2, PLEKHN1, TUBGCP6, ATP13A1, TMEM86B, GFUS,
RP11-274B21.3, ZNF692, HSF1, STAG3L3, VPS28, CLK2, CICP14, SPATA20, ZGPAT, TCIRG1, KRI1, STK25, NOXA1, TMC4, WASHC1, FHIP2B, ZBTB48, TRIM11, SLC23A3, MTA1, SNRNP70, RP4-583P15.15, TELO2, ANKRD13D, ZDHHC8,
SYMPK, RNF207, SELENOO, RECQL5, PRKD2, DOCK6, INO80B, EGFL8, YJU2B, JRK, DENND4B, STAG3L2, ZC3H3, AC009237.8, SHROOM1, ZNF335, BICRA, SPSB3, EML3, APBA3, CDK18, REXO1, ZNF205, PRKRIP1, PLA2G4B,
GGA1, SPIRE2, TMEM63A, POLM, NPEPL1, MAP2K7, CIAO3, PCED1A, MIB2, FAM193B, GDPD3, PLEKHH3, PACS2, CDK5RAP3, MST1P2, SAP25, PPIL2, BRF1, GRK2, STAT6, HSH2D, MAN2C1, TRMT2A, TNFRSF25, SNAPC4,
EME2, WASH3P, SCRIB, PKD1P6, TCF25, TMEM44, TRPV1, NAPRT, ZFP41, LRSAM1, PLA2G6, CHKB, HSF4, SPRN, SIN3B, SIGIRR, CLCN7, INSL3, TRADD, DNASE1, EXD3, TMEM198B, LY6G5B, ABCC10, SSH3,
IGHMBP2, ABHD17A, MICALL2, SLX1A, DIS3L2, MAU2, NUTM2G, ATAD3B, PLXNB1, OGFR, LZTR1, RTEL1, ZNF500, TYK2, TUBA3D, ANGPTL8, PRR5, ACBD4, NEIL1, AC141586.5, OPLAH, ANO9, ZNF785, RP11-616K22.1, LZTS2,
OR6L2P, PHB1P19, FBXO46, RNF31, ANO8, TNK2, POLRMT, AGER, SAMD10, ENOSF1, AC007000.10, THBS3, LMF1, TSEN54, CEP170B, ZBTB7A, TMC6, AFG3L1P, KLHDC4, ARHGAP27, ASL, KLHL17, XRCC3, CROCC, RASAL1,
NFKB2, LPIN3, PLEKHM1P1, STK11IP, MED15, SH2D3A, CDC37, GATD1, MSH5, ZNF316, PNPLA2, HEXD, RP11-252A24.2, CRACR2B, MTG2, FLYWCH1, CCDC9, NPIPB3, NPIPB5, ZBTB12BP, SPDYE16, SPDYE1, FCHSD1, MC1R, EMC3-AS1
